ZNF19 (zinc finger protein 19)
Homo sapiens, ChEA3, Enrichr query co-occurrence library

Content: the 300 genes that most often appear with the factor in gene lists submitted for enrichment analysis

Co-occurring genes (296):
EGR1, SMIM29, HOOK2, HHAT, BHLHE40, HYDIN, SERPINB8, CXCL10, CADPS2, OSER1, AURKB, NCOA3, DLEC1, ZFHX3, PDE4DIP, LRIG1, KCNMB3, COLEC11, VSIG2, DMTF1, ZNF23, FMO4, PIGU, FOS, PRKCSH,
PGF, GATD3, SYNE1, GNPDA1, CHD6, AHNAK, HOOK1, NREP, MELTF, DPYSL2, ID3, FBF1, BACH2, MEGF6, DDIT4, CELSR1, ZNF608, H2AC6, WDR90, SVIL, RFX3, ZNF493, PXDN, ITGB4, BCL6,
FANCA, CTDSP2, PTP4A3, PDPK1, IGSF3, TNS3, SGK3, NEDD4L, DST, NAV2, POLR1G, EXPH5, ZFP36L1, TCF7L2, ATF3, KLF6, SOX4, TSC22D1, TP53INP1, TTC21B, HECA, TXNIP, NFIA, FZD9, TLR3,
NEK11, B3GNT2, DDR2, MTUS1, RUNX1, IFIT3, PLXNB2, KDM6B, MRTFA, FOXP1, SLC7A5, RNASE12, PPL, CDKN1A, MAP2K3, TRAF3, ACACB, ITPR1, FANK1, ABCB1, VEGFA, CFAP69, PLPPR3, GDF15, JUN,
CITED2, NAV1, FLNB, TINAGL1, NRP1, FGFR1, IRF2BP2, CSTB, ESPL1, ZNF572, ZNF717, LAMA5, BMF, MAML3, SRGAP3, PKN1, ADAM8, KLHL3, IGSF10, KMT2C, SLC67A1, SRCAP, FEM1C, FREM1, TCTN1,
ATOH8, PCDHGA5, MKI67, CPEB4, NEMF, COL14A1, ZNF606, CACNA1B, BTG2, JAG1, SORBS2, ZFP90, TSC22D3, WWC1, ATXN1, SPEF2, EFNA2, NCKAP5, KIAA1217, PRNP, ID1, SESN1, SAXO6, KLF10, MXI1,
ZNF681, ZNF100, PNRC1, SYTL2, LYSMD4, PMFBP1, SGK1, C1QTNF6, CEP120, LCOR, METAP2, IQGAP2, SYNE3, CAMK2D, RIGI, WDR19, LGALS12, SLURP1, KCNMA1, FNDC3A, MUC4, TIAM2, CREBRF, AGBL3, JARID2,
GSE1, DDOST, PHLPP2, HMOX1, CMTR2, PHLDA1, PTCH1, NEURL1, ARHGAP42, CCDC191, MVB12B, MECOM, PDE4B, AUTS2, ZNF235, PRSS23, TTC12, TRPM2, STC2, SATB1, ZKSCAN7, PLCL1, FAT4, SPATA6, TMEM67,
CPAMD8, RORA, SMAD3, SLC29A3, SOCS2, ABCC3, KCTD11, ITGAE, LTBP3, PDE4D, LGALS8, MX1, SEC31B, IFT46, ZNF778, ZNF135, ITPKB, NR4A2, LRP8, ERRFI1, IRAG1, NT5C3B, NEDD9, VCAN, SNTB1,
MALAT1, SYBU, DNPEP, EPRS1, CCDC148, ABTB2, FBLN7, IFT70B, FRAS1, BHLHE41, SOX6, ARRDC4, GC, FYN, EPS8L1, IFIT2, ZNF239, IFT70A, PIEZO1, NR4A1, DUSP10, SLC7A11, ABCA1, COL9A2, DHRS3,
MAP4K5, CRISPLD2, BCLAF1, ARID5B, PAPLN, PLK2, ZHX2, FBXO32, MYLK, FRMD4A, PLEKHB1, MAF, MIDN, FLT4, ARHGAP31, ADRB2, LGALSL, GRK5, ZNF777, ZNF229, ZNF117, ZNF404, CD44, CCDC57, GADD45B,
PPP1R15A, CUBN, L3MBTL1, SPRY1, DHX8, ZMIZ2, RHOB, LMO7, IRF9, PLEC, SMARCA2, KLF9, IFI16, ZNF75A, ZNF221, ZNF610, AFF3, CFLAR, RSBN1, RUNX1T1, PATJ
